Organism: Rattus norvegicus
Source: Gene Ontology annotations
Aspect: molecular function
Evidence codes: IBA biological aspect of ancestor; IEA electronic annotation; IMP mutant phenotype; ISO sequence orthology; ISS sequence or structural similarity

Genes annotated directly (1):
- Rpe65 (retinoid isomerohydrolase RPE65): enables, IMP PMID:21785167; ISS; IBA; IEA; 1 more

GO term: all-trans-retinyl-ester hydrolase, 11-cis retinol forming activity
Catalysis of the reaction: H2O + all-trans-retinyl ester = 11-cis-retinol + fatty acid.
Identifier: GO:0052885
Parent terms: is a carboxylic ester hydrolase activity
